Disease: Catatonic Rigidity
Species: Homo sapiens
Database: DisGeNET, curated associations
UMLS: C0233608
Class: Sign or Symptom

Associated genes (5):
- CYP2D6 (cytochrome P450 family 2 subfamily D member 6 (gene/pseudogene)): score 0.30; CTD; 1 papers
- GCH1 (GTP cyclohydrolase 1): score 0.30; CTD; 1 papers
- NPY (neuropeptide Y): score 0.30; CTD; 1 papers
- NTS (neurotensin): score 0.30; CTD; 1 papers
- PDE8B (phosphodiesterase 8B): score 0.30; CTD; 1 papers
